Organism: Saccharomyces cerevisiae
Source: YeastEnrichr library GO Biological Process 2018
Set type: genes annotated to a Gene Ontology biological process

Genes (66):
- GSP1 (Ran GTPase GSP1)
- RAI1 (decapping nuclease)
- REX3 (RNA exonuclease)
- DBP3 (RNA-dependent ATPase DBP3)
- RPF2 (rRNA-binding ribosome biosynthesis protein RPF2)
- NOP19 (Nop19p)
- UTP6 (snoRNA-binding rRNA-processing protein UTP6)
- NSA2 (rRNA-processing protein NSA2)
- NOP14 (snoRNA-binding rRNA-processing protein NOP14)
- UTP7 (Utp7p)
- UTP13 (U3 snoRNA-associated protein UTP13)
- RRP6 (exosome nuclease subunit RRP6)
- ENP1 (snoRNA-binding rRNA-processing protein ENP1)
- LOC1 (Loc1p)
- RPL17B (60S ribosomal protein uL22 RPL17B)
- EMG1 (18S rRNA pseudouridine methyltransferase)
- DBP6 (putative ATP-dependent RNA helicase DBP6)
- RPS18A (40S ribosomal protein uS13 RPS18A)
- RPL37A (60S ribosomal protein eL37 RPL37A)
- DBP10 (ATP-dependent RNA helicase DBP10)
- PRP43 (DEAH-box ATP-dependent RNA helicase PRP43)
- RRS1 (ribosome biogenesis protein RRS1)
- RPL17A (60S ribosomal protein uL22 RPL17A)
- LRP1 (Lrp1p)
- DBP8 (ATP-dependent RNA helicase DBP8)
- UTP11 (rRNA-processing protein UTP11)
- RRP46 (exosome non-catalytic core subunit RRP46)
- RRP5 (Rrp5p)
- BUD21 (Bud21p)
- RNH70 (Rnh70p)
- NOP58 (RNA-processing protein NOP58)
- RRP40 (exosome non-catalytic core subunit RRP40)
- MAK16 (ribosome biosynthesis protein MAK16)
- URB1 (Urb1p)
- RMP1 (Rmp1p)
- UTP10 (snoRNA-binding rRNA-processing protein UTP10)
- RPS18B (40S ribosomal protein uS13 RPS18B)
- RRP43 (exosome non-catalytic core subunit RRP43)
- UTP14 (Utp14p)
- MTR4 (ATP-dependent RNA helicase MTR4)
- UTP18 (Utp18p)
- ESF2 (RNA-binding ATPase activator ESF2)
- MPP6 (Mpp6p)
- BRX1 (ribosome biogenesis protein BRX1)
- NOC4 (ribosome biosynthesis protein NOC4)
- NOP9 (RNA-binding RNA processing protein NOP9)
- RRP45 (exosome non-catalytic core subunit RRP45)
- RRP42 (exosome non-catalytic core subunit RRP42)
- RPF1 (rRNA-binding ribosome biosynthesis protein RPF1)
- TIF6 (translation initiation factor 6)
- RAT1 (ssRNA exonuclease RAT1)
- MTR3 (exosome non-catalytic core subunit MTR3)
- MRD1 (RNA-binding ribosome biosynthesis protein MRD1)
- ROK1 (RNA-dependent ATPase ROK1)
- RPL37B (60S ribosomal protein eL37 RPL37B)
- SKI6 (exosome non-catalytic core subunit SKI6)
- MAK5 (ATP-dependent RNA helicase)
- GRC3 (polynucleotide 5'-hydroxyl-kinase)
- BUD23 (18S rRNA (guanine1575-N7)-methyltransferase)
- REX2 (Rex2p)
- RCL1 (rRNA-processing endoribonuclease)
- DIS3 (exosome catalytic subunit DIS3)
- LCP5 (small subunit rRNA maturation protein LCP5)
- KRR1 (ribosome biosynthesis protein KRR1)
- LAS1 (rRNA-processing protein LAS1)
- SPB1 (27S pre-rRNA (guanosine2922-2'-O)-methyltransferase)

Gene list: maturation of 5.8S rRNA from tricistronic rRNA transcript (SSU-rRNA, 5.8S rRNA, LSU-rRNA) (GO:0000466)
